Organism: Homo sapiens
Source: Harmonizome dataset TargetScan Predicted Nonconserved microRNA Targets
Set type: microRNA
Association: target gene-microRNA associations predicted using nonconserved miRNA seed sequences
Measurement: association by computational motif search

Genes (389):
SERPINB13, C15orf40, ORC3, DPP10, TMPO, PATE1, LRR1, MZT1, MEPCE, STBD1, SLC5A12, SPOCK1, PFKP, MED7, TTC39C, APC, CD200, GABPA, R3HCC1L, PRR15, TCIM, CDH8, STMN4, RNF222, SPRYD3,
COPB1, GDAP2, F7, FAM86C1P, SCRN1, LOXL2, CDC16, LRRC27, GFOD1, GAB3, RNF213, CCNDBP1, H4C16, OBP2B, ZNF202, KCNH6, GSTZ1, MUC6, SYT11, OSGEP, KLHL9, HTR3C, OBP2A, SNRNP40, KAZALD1,
EDN3, LOC100287036, STK16, DENND4A, PRKD3, FGD5, RIC3, KDM4E, PIK3IP1, PXMP4, RPUSD1, SMIM9, ARHGEF2, H2BC21, IHO1, KCNE5, PPA2, CCND1, CENPA, CD58, LYPD6, MATCAP2, PASD1, LY75, TUBB4A,
DET1, KATNAL2, ASPH, CANX, LTB4R, NPTX2, DOCK9, SDCBP2, PRELID3B, BDKRB2, ARMC5, BCO2, DNAL1, IDE, PCSK2, CHIT1, SNED1, DNAJC6, RIC1, VMP1, TCERG1, MCL1, SLC2A8, SEPTIN8, FOXI2,
SLC35E1, ADRA2A, AGBL1, ACAP2, PMVK, MTCH1, UACA, TMEM35A, PLOD1, MUC21, TMEM79, LOC728819, TMEM222, TEX56P, OR13A1, DACT1, PTPRT, SLC30A1, PPARD, ZNF784, SPG7, LCLAT1, HOXD3, KDM3B, RAB11FIP3,
SOX1, LFNG, TEX19, ZNF793, ZIC1, THAP9, ZCCHC14, TAB1, TRMT10A, ABHD18, TERF2IP, ADGRG5, KALRN, LRTOMT, ETV1, B3GALT2, SHC4, C14orf39, HIKESHI, SUSD4, ROGDI, WSCD1, DCUN1D5, FAM153A, VCAN,
DCAF4L1, PLEKHH1, PSMD5, RB1, PTGDR, BPIFB4, KIAA1549, PPP6C, EBF1, MSX2, TLR7, ABCG5, GCDH, TMX4, HPGD, GAREM1, LAMA2, RXRB, FAXC, C6orf120, GMNC, MCMDC2, ADH7, SH3PXD2B, SCMH1,
ENPP2, BFAR, SLC35C1, PLCG1, TNFRSF11B, IRX4, KCNH2, RANBP6, IFIT1B, UNC5CL, NCKAP5, RBM41, C2CD4A, ALG10B, FNTB, SYNPO2, EPB41L4B, FAM86B1, ZNHIT6, KCNJ1, TFG, SLFN14, ZNF2, ZKSCAN7, PLPP7,
CCDC186, MYEOV, HSH2D, SRPK2, SLC17A5, TRPM7, SDK2, ILF3, KIDINS220, EXD1, GAS2L2, ACSS3, THAP12, ARMC7, ARL13A, MRGPRX2, NBPF11, ORMDL3, GASK1B, SIGLEC1, SLC25A18, KRTAP24-1, ZNF485, ACSF3, RBBP5,
ZNF169, ROR1, NCAPG2, CDPF1, CHURC1-FNTB, FOXJ2, TPX2, ALDH6A1, AP1S3, FAM163A, TRIM52, DNAH11, ERAP1, SMIM24, CLMP, DESI2, BSN, FFAR2, ZNF426, QPCTL, ARGFX, EIF2AK3, DUSP4, KLRC4-KLRK1, KRTAP11-1,
TADA2B, ZNF425, KCTD20, KLRK1, SLC25A44, KCNK3, C2orf69, TDRKH, ERP29, CENPM, AMT, TMEM17, EPCAM, MSH3, PHKG2, DTNA, ALDH1A3, VSX1, NUP133, FAM153CP, IFT38, FCRL1, STRN3, TAF1L, ARAP3,
CLDN19, HABP4, SANBR, MRPL19, CTBS, KRTAP2-2, GPRC5A, TP53AIP1, NTNG1, SPPL3, PAFAH1B2, RASGRF1, LILRB1, TGM5, EIF2S2, ASCC3, EMC8, MTG2, ZBTB38, KITLG, ZNF648, BTN1A1, IL10RB, TMEM140, PRRG4,
PDE1C, SCNN1D, RBAK, VPS53, FKBP14, KRT82, AARD, FADS6, PHF20, FBXW8, F2R, RAB6B, PCSK7, ACTRT3, CTC1, LINC01588, SCFD2, TRMT10B, CELF4, GPT, LRCH1, LRRTM2, NAA40, ZNF394, BBX,
SUGP2, P4HTM, RASSF8, TRAF6, SLC39A10, PRELID2, TPD52L2, PAK6-AS1, PYROXD2, TSPAN14, GRAP2, SH2D3A, RASAL1, NEU1, PML, PLCXD2, EFNA5, RP2, GLYAT, COX20, UBE2L3, DIS3L, SEPTIN6, ANKRD36B, CCR6,
PIK3CG, ACSM5, USP54, DMBX1, CFAP77, ARHGEF10L, PLXNB1, TMEM109, SETD1B, PDE10A, NTRK2, SMPD1, STMN2, ZSCAN30, RFWD3, TCP10L2, DLAT, ZSWIM1, TNFRSF19, ZNF44, PKIA, ARHGAP31, H1-7, CLIC5, LACC1,
ERCC1, CC2D2A, HS3ST4, CENPN, ANKRD45, THEMIS, TMEM86A, KRIT1, DDX17, GATAD1, FADS1, GNPDA2, SEC22B, SH2D4A

Gene set: hsa-miR-4309
Link: http://www.targetscan.org/cgi-bin/targetscan/vert_70/targetscan.cgi?mirg=hsa-miR-4309
